Organism: Homo sapiens
Source: Probes & Drugs

Targets (28):
- THRB (thyroid hormone receptor beta): biochemical pActivity 4.3
- CASP6 (caspase 6): biochemical pActivity 4.53
- MAPK10 (mitogen-activated protein kinase 10): biochemical pActivity 4.8
- POLB (DNA polymerase beta): biochemical pActivity 5.2
- AMY1A (amylase alpha 1A): biochemical pActivity 4.32
- APEX1 (apurinic/apyrimidinic endodeoxyribonuclease 1): biochemical pActivity 5.2
- MEN1 (menin 1): biochemical pActivity 4.9
- TGR: biochemical pActivity 4.4
- MAPT (microtubule associated protein tau): biochemical pActivity 4.85
- GFER (growth factor, augmenter of liver regeneration): biochemical pActivity 6.64
- BLM (BLM RecQ like helicase): biochemical pActivity 4.35
- RECQL (RecQ like helicase): biochemical pActivity 5.0
- KMT2A (lysine methyltransferase 2A): biochemical pActivity 4.9
- NPC1 (NPC intracellular cholesterol transporter 1): biochemical pActivity 5.25
- GAA (alpha glucosidase): biochemical pActivity 5.0
- MAL32: biochemical pActivity 4.38
- POS-1: biochemical pActivity 4.03
- CDK5 (cyclin dependent kinase 5): biochemical pActivity 4.4
- MAL62: biochemical pActivity 4.38
- M1AAP: biochemical pActivity 4.81
- DYRK1A (dual specificity tyrosine phosphorylation regulated kinase 1A): biochemical pActivity 4.89
- MAL12: biochemical pActivity 4.38
- RORC (RAR related orphan receptor C): biochemical pActivity 4.9
- MAPK14 (mitogen-activated protein kinase 14): biochemical pActivity 4.65
- MEX-5: biochemical pActivity 4.44
- FFP: biochemical pActivity 4.3
- FBXO3 (F-box protein 3): biochemical pActivity 4.75
- KDM4E (lysine demethylase 4E): biochemical pActivity 5.0

Compound: EUPAFOLIN
